# induction of bacterial agglutination

Organism: Homo sapiens
Source: miEAA, miRPathDB GO Biological process mature

microRNAs (3):
hsa-miR-29a-3p, hsa-miR-29b-3p, hsa-miR-29c-3p
